Compound: bumetanide
Species: Homo sapiens
Database: DrugCentral

Targets (4):
- ATP1A1 (ATPase Na+/K+ transporting subunit alpha 1): pKd 7.52; transporter
- GPR35 (G protein-coupled receptor 35): agonist; pEC50 5.54; gpcr
- SLC12A1 (solute carrier family 12 member 1): inhibitor; mechanism of action; pKi 7.6; transporter
- SLC12A2 (solute carrier family 12 member 2): inhibitor; pIC50 5.6; transporter
